# CDC5L (cell division cycle 5 like)

Organism: Homo sapiens
Source: TFLink, small-scale evidence

Targets (1):
- PLRG1 (pleiotropic regulator 1): inferred by curator [TRRUST]; PMID 29087512, 11544257
